Organism: Mus musculus
Source: Rat Genome Database disease ontology annotations (part 2 of 3)
Further genes annotated only to more specific terms: 533
Evidence codes: IAGP association of genotype and phenotype; IEP expression pattern; ISO sequence orthology

Genes annotated directly, continued:
- Mtfmt: ISO from ClinVar PMID:21907147
- Tecpr2: ISO from ClinVar PMID:25741868
- Ppfia3: ISO from ClinVar PMID:25741868
- Glud1: ISO from ClinVar PMID:25741868
- Haao: ISO from ClinVar PMID:25741868
- Med1: ISO from ClinVar PMID:25741868
- Rheb: ISO from ClinVar PMID:25741868
- Sox4: ISO from ClinVar PMID:30661772
- Tspoap1: ISO from ClinVar PMID:25741868
- Angptl3 (angiopoietin-like 3): ISO from ClinVar PMID:25741868
- Dock7: ISO from ClinVar PMID:25741868
- Srcap: ISO from ClinVar PMID:25741868
- Phf6 (PHD finger protein 6): ISO from ClinVar PMID:12415272
- Nono (non-POU-domain-containing, octamer binding protein): ISO from ClinVar PMID:25741868; ISO PMID:26571461; ISO PMID:36653413
- Fmn2: ISO from ClinVar PMID:25741868
- Capza2 (capping actin protein of muscle Z-line subunit alpha 2): IAGP from MouseDO; ISO from ClinVar PMID:25741868
- Mbd5 (methyl-CpG binding domain protein 5): ISO from ClinVar PMID:17847001; ISO from ClinVar PMID:23422940
- Cc2d1a: ISO PMID:22023432; ISO from ClinVar PMID:25741868
- Stxbp1: ISO from ClinVar PMID:20887364; ISO from ClinVar PMID:21770924
- Lamp2: ISO from ClinVar PMID:10972294
- Ifih1: ISO from ClinVar PMID:24686847
- Pak3: ISO from ClinVar PMID:18523455; ISO from ClinVar PMID:25741868
- Lama1: ISO from ClinVar PMID:16199547; ISO from CTD PMID:21937992
- Entpd1: ISO from CTD PMID:21937992
- Col4a2: ISO from ClinVar PMID:25741868
- Ank: ISO from ClinVar PMID:25741868
- Sdha: ISO from ClinVar PMID:20484225; ISO from ClinVar PMID:25741868
- Hectd1: ISO from ClinVar PMID:25741868
- Sptan1: ISO from ClinVar PMID:25741868
- Kcnt1: ISO from ClinVar PMID:24029078; ISO from ClinVar PMID:25326635; ISO from ClinVar PMID:25741868
- Nedd4l: ISO from ClinVar PMID:25741868
- Sptbn1 (spectrin beta, non-erythrocytic 1): ISO from ClinVar PMID:25741868
- Scaf4: ISO from ClinVar PMID:25741868
- Polg: ISO from ClinVar PMID:11431686; ISO from ClinVar PMID:14745080
- Med12: ISO from ClinVar PMID:10405444; ISO from ClinVar PMID:25741868
- Tti1: ISO from ClinVar PMID:25741868
- Smad3: ISO from ClinVar PMID:25741868
- Ywhae: ISO from ClinVar PMID:25741868
- Kras: ISO from ClinVar PMID:12110640; ISO from ClinVar PMID:16474405; ISO PMID:17056636
- Nbas: ISO from ClinVar PMID:25741868
- Mkks: ISO from ClinVar PMID:12107442
- Cdc5l: ISO from ClinVar PMID:24429398
- Aloxe3: ISO from ClinVar PMID:16116617
- Nalcn: ISO from ClinVar PMID:25683120
- Hexb (hexosaminidase B): ISO from ClinVar PMID:25741868
- Wnk3 (WNK lysine deficient protein kinase 3): ISO from ClinVar PMID:25741868
- Tet3 (tet methylcytosine dioxygenase 3): ISO from ClinVar PMID:25741868
- Rabl6: ISO from CTD PMID:21937992
- Kcnb1: ISO from ClinVar PMID:25741868
- Kdm5c (lysine demethylase 5C): ISO from ClinVar PMID:15586325; ISO from CTD PMID:21076407
- Kdm5b (lysine demethylase 5B): ISO from ClinVar; ISO from ClinVar PMID:25741868
- Aff3: ISO from ClinVar PMID:25741868
- Ctdp1 (CTD phosphatase subunit 1): ISO from ClinVar PMID:25741868
- Cbl: ISO from ClinVar PMID:20694012; ISO from ClinVar PMID:25741868
- Cdc42: ISO from ClinVar PMID:25741868
- Smarca5: ISO from ClinVar PMID:25741868
- Cnot3: ISO from ClinVar PMID:25741868
- Shank2: ISO from CTD PMID:20473310; ISO from ClinVar PMID:20473310
- Myo5a: ISO from ClinVar PMID:25741868
- Sox6: ISO from ClinVar PMID:25741868
- Lins1: ISO from CTD PMID:21937992; ISO from ClinVar PMID:25741868
- Trappc9: IAGP from MouseDO; ISO from ClinVar PMID:18414213; ISO from ClinVar PMID:2000476
- Rpgrip1l: ISO PMID:17558409
- Slc18a2: ISO from ClinVar PMID:25741868
- Afg3l2: ISO from ClinVar PMID:25741868
- Atp5f1a: ISO from ClinVar PMID:23599390
- Flna (filamin, alpha): ISO from ClinVar PMID:25741868
- Togaram1: ISO from ClinVar PMID:32453716
- Sim1: ISO from ClinVar PMID:25741868
- Afg2a: ISO from ClinVar PMID:25741868
- Rnaseh2b: ISO from ClinVar PMID:16845400
- Aldh18a1: ISO from ClinVar PMID:25741868
- Prdm16: ISO from ClinVar PMID:28492532
- Nexmif: ISO from ClinVar PMID:23615299
- Upf1: ISO from ClinVar PMID:25741868
- Grin1: ISO from ClinVar PMID:10201407
- Pgap3: ISO from ClinVar PMID:25741868
- Csnk2a1: ISO from ClinVar PMID:25741868
- Ccdc22: ISO from ClinVar PMID:25741868
- Nfix: ISO from ClinVar PMID:20673863; ISO from ClinVar PMID:25741868
- Taf1 (TATA-box binding protein associated factor 1): ISO from ClinVar PMID:25741868
- Mybpc3: ISO from ClinVar PMID:15519027
- Bcl11a: ISO from ClinVar PMID:25741868
- Wdr26: ISO from ClinVar PMID:25741868
- Las1l: ISO from ClinVar PMID:25741868
- Sart3: ISO from ClinVar PMID:37296101
- Nav3 (neuron navigator 3): ISO from ClinVar PMID:25741868
- Fezf2: ISO from ClinVar PMID:25741868
- Gata5: ISO from ClinVar PMID:28492532
- Yars1: ISO from ClinVar PMID:25741868
- Ascl1: ISO from CTD PMID:21937992
- Cdh2: ISO from ClinVar PMID:25741868
- Syne1: ISO from ClinVar PMID:23352163
- Atp6ap1: ISO from ClinVar PMID:28492532
- Phf8: ISO from ClinVar PMID:25167861
- Rbm10: ISO from ClinVar PMID:25741868
- Setd2 (SET domain containing 2): ISO from ClinVar PMID:25741868
- Myoz2: ISO from ClinVar PMID:21681106
- Cnot9: ISO from ClinVar PMID:25741868
- Chd8 (chromodomain helicase DNA binding protein 8): ISO from ClinVar PMID:22495309; ISO from CTD PMID:30670789
- Cdk8: ISO from ClinVar PMID:25741868
- Ndufv1 (NADH:ubiquinone oxidoreductase core subunit V1): ISO from ClinVar PMID:25741868
- Vrk1: ISO from CTD PMID:21937992
- Man1a: ISO from ClinVar PMID:24824130
- Gusb: ISO from ClinVar PMID:25741868
- Ehmt2: ISO from ClinVar PMID:25741868
- Cplane1: ISO from ClinVar PMID:24178751
- Sin3a: ISO from ClinVar PMID:25741868; ISO from CTD PMID:27399968
- Acadm (acyl-Coenzyme A dehydrogenase, medium chain): ISO from ClinVar PMID:11346377
- Trp63: ISO from ClinVar PMID:10535733
- Pdgfrb: ISO from ClinVar PMID:28492532
- Foxp1: ISO from ClinVar PMID:25741868
- Strada: ISO from ClinVar PMID:25741868
- Kcnj2: ISO from ClinVar PMID:16217063
- Gria4: ISO from ClinVar PMID:12692178
- Cux1: ISO from ClinVar PMID:25741868
- Dhx34: ISO from ClinVar PMID:25741868
- Pah (phenylalanine hydroxylase): ISO from ClinVar PMID:10479481; ISO PMID:14654659; ISO from ClinVar PMID:25741868
- Cacna1a: ISO from ClinVar PMID:10371528; ISO from ClinVar PMID:20156848
- Slc17a5: ISO from ClinVar PMID:24767253
- Myt1l: ISO from ClinVar PMID:23033978
- Aff2: ISO from ClinVar PMID:25741868
- Ccdc88c: ISO from ClinVar PMID:25741868
- Cacna1s: ISO from ClinVar PMID:25741868
- Med19: ISO from ClinVar PMID:25741868
- Ercc2: ISO from ClinVar PMID:11335038
- Aff4: ISO from ClinVar PMID:25730767
- Grin2b: ISO from ClinVar PMID:17576681; ISO from CTD PMID:20890276; ISO from ClinVar PMID:20890276; 1 more
- Necap1: ISO from ClinVar PMID:25741868
- Med13: ISO from ClinVar PMID:25741868
- B9d2: ISO from ClinVar PMID:28492532
- Zswim6 (zinc finger SWIM-type containing 6): ISO from ClinVar PMID:25741868
- Rttn (rotatin): ISO from ClinVar PMID:25741868
- Gria1: ISO from ClinVar PMID:23033978
- Igf1r: ISO from ClinVar PMID:25741868
- Galns: ISO from ClinVar PMID:25741868
- Tgfb3: ISO from ClinVar PMID:25741868
- Polr2f: ISO from ClinVar PMID:25741868
- Samd9l: ISO from ClinVar PMID:25741868
- Nsdhl: ISO from ClinVar PMID:28492532
- Ppfibp1: ISO from ClinVar PMID:25741868
- Dhx30: ISO from ClinVar PMID:25741868
- Smpd1: ISO from ClinVar PMID:15877209
- Col11a2: ISO from ClinVar PMID:25741868
- Acad8: ISO from ClinVar PMID:25741868
- Bdnf: ISO from CTD PMID:11357950
- Smarca2: ISO from ClinVar PMID:22366787
- Pole: ISO from ClinVar PMID:28492532
- Angpt2 (angiopoietin 2): ISO from ClinVar PMID:25741868
- Dlg4: ISO from ClinVar PMID:25741868
- Hcn2: ISO from ClinVar PMID:25741868
- Crb1: ISO from ClinVar PMID:25741868
- Chd3: ISO from ClinVar PMID:25741868
- Manba: ISO from ClinVar PMID:18980795
- Adnp: ISO from ClinVar PMID:18414213; ISO from ClinVar PMID:24531329
- Kdm1a: ISO from ClinVar PMID:25741868
- Pnpla6: ISO from ClinVar PMID:25741868
- Atp8a2: ISO from ClinVar PMID:25741868
- Aspm: ISO from ClinVar PMID:12355089
- Vars1: ISO from ClinVar PMID:25741868
- Gjb2: ISO from ClinVar PMID:10204859
- Armc9: ISO from ClinVar PMID:25741868
- Slc9a6: ISO from ClinVar PMID:25741868
- Rtn4ip1 (reticulon 4 interacting protein 1): ISO from ClinVar PMID:28492532
- Cars2 (cysteinyl-tRNA synthetase 2, mitochondrial): ISO from ClinVar PMID:25741868
- Ercc8: ISO from ClinVar PMID:25741868
- Srrt: ISO from ClinVar PMID:25741868
- Trip12: ISO from ClinVar PMID:25741868
- Kif5b: ISO from ClinVar PMID:25741868
- Tgfbr2: ISO from ClinVar PMID:18781618
- Mapt: ISO from ClinVar PMID:25741868
- Tmlhe: ISO from ClinVar PMID:25741868
- Stx7: ISO from ClinVar PMID:26395554
- Ywhag: ISO from ClinVar PMID:25741868
- Hivep2: IAGP from MouseDO; ISO from ClinVar PMID:12527760; ISO from ClinVar PMID:25741868
- Pik3ca: ISO from ClinVar PMID:15016963; ISO from ClinVar PMID:17376864
- Adgrg1: ISO from ClinVar PMID:15044805
- Tor1a: ISO from ClinVar PMID:25741868
- Kmt2e: ISO from ClinVar PMID:25741868
- Prokr2 (prokineticin receptor 2): ISO from ClinVar PMID:20022991
- Pitx2: ISO from ClinVar PMID:28492532
- Slc26a3: ISO from ClinVar PMID:16199547
- Myt1: ISO from ClinVar PMID:25741868
- Nova2: ISO from ClinVar PMID:25167861
- Tubb3: ISO from ClinVar PMID:18414213
- Wdr37: ISO from ClinVar PMID:25741868
- Ap4e1: ISO from CTD PMID:21937992
- Tuba1a: ISO from ClinVar PMID:23361065; ISO from ClinVar PMID:25741868
- Slc20a2: ISO from ClinVar PMID:25741868
- Cyfip2: ISO from ClinVar PMID:21107423
- Tsen54 (tRNA splicing endonuclease subunit 54): ISO from ClinVar PMID:16470708; ISO from CTD PMID:18711368
- Abcc9: ISO from ClinVar; ISO from ClinVar PMID:22608503
- Ddc: ISO from ClinVar PMID:25001633
- Clcn4: ISO from ClinVar PMID:19377476
- Prrt2: ISO from CTD PMID:21937992
- Ogt: ISO from ClinVar PMID:12724313
- Mto1: ISO from ClinVar PMID:22608499
- Upf3b (UPF3 regulator of nonsense transcripts homolog B (yeast)): ISO from ClinVar PMID:25741868
- Wac: ISO from ClinVar PMID:25741868
- Mthfr: ISO from ClinVar PMID:25741868
- Fga: ISO from ClinVar PMID:25741868
- Slc35d1: ISO from ClinVar PMID:25741868
- Srsf1: ISO from ClinVar PMID:25741868
- Otx2: ISO from ClinVar PMID:22715480
- Mef2c: ISO from ClinVar PMID:19592390; ISO from CTD PMID:20412115
- Syngap1: ISO from CTD PMID:21076407; ISO from ClinVar PMID:21237447; ISO from ClinVar PMID:23161826; 1 more
- Ezh2: ISO from ClinVar PMID:17576681
- Rad21 (RAD21 cohesin complex component): ISO from ClinVar PMID:25741868
- Efl1: ISO from ClinVar PMID:25741868
- Dok6: ISO from ClinVar PMID:25741868
- Mapk8ip3: ISO from ClinVar PMID:25741868
- Tg: ISO from ClinVar PMID:10403171
- Donson: ISO from ClinVar PMID:25741868
- Emc1: ISO from ClinVar PMID:25741868
- Cacna1c: ISO from ClinVar PMID:23861362; ISO from ClinVar PMID:25741868
- Lama2: ISO from ClinVar PMID:18700894; ISO from ClinVar PMID:24082139
- Tubb4a: ISO from ClinVar PMID:18851904; ISO from ClinVar PMID:24526230
- Mapk1: ISO from ClinVar PMID:25741868
- Atp13a2: ISO from ClinVar PMID:16964263
- Pex7: ISO from ClinVar PMID:17576681
- Thoc2: ISO from ClinVar PMID:25741868
- Slc39a14: ISO from ClinVar PMID:25741868
- Irf2bpl: ISO from ClinVar PMID:25741868
- Gm25313: ISO from ClinVar PMID:25741868
- Tmem70: ISO from ClinVar PMID:18953340
- Spop: ISO from ClinVar PMID:25741868
- Cpa6: ISO from ClinVar PMID:21922598; ISO from ClinVar PMID:25741868
- Ttc8: ISO from ClinVar PMID:16308660
- Slc35f1: ISO from ClinVar PMID:24824130
- Psmd12: ISO from ClinVar PMID:25741868
- Klhl7: ISO from ClinVar PMID:25741868
- Tmem184b: ISO from ClinVar PMID:25741868
- Sgip1: ISO from ClinVar PMID:25741868
- Atrx: ISO from ClinVar PMID:10204841; ISO from ClinVar PMID:10398237; ISO from ClinVar PMID:10632111
- Col4a1: ISO from ClinVar PMID:25741868
- Tars2 (threonyl-tRNA synthetase 2, mitochondrial (putative)): ISO from ClinVar PMID:25741868
- Meis2: ISO from ClinVar PMID:25741868
- Lsr: ISO from ClinVar PMID:25741868
- Gabrb3: ISO from ClinVar PMID:23934111
- H4c14 (H4 clustered histone 14): ISO from CTD PMID:28920961
- Cacna1e: ISO from ClinVar PMID:25741868
- Aga: ISO from ClinVar PMID:25741868
- Shroom4: ISO from ClinVar PMID:25741868
- Ephb4: ISO from ClinVar PMID:30578106
- Dnah3: ISO from ClinVar PMID:25741868
- Med17: ISO from ClinVar PMID:25741868
- Shank3: ISO from CTD PMID:16284256; ISO from ClinVar PMID:20385823; ISO from ClinVar PMID:25167861
- Wdr19: ISO from ClinVar PMID:23683095
- Nus1: ISO from ClinVar PMID:25741868
- Otog: ISO from ClinVar PMID:10655058
- Rfx3: ISO from ClinVar PMID:25741868
- Klhl20: ISO from ClinVar PMID:25741868
- Mc4r: ISO from ClinVar PMID:10199800
- Pfas: ISO from ClinVar PMID:25741868
- Vcp: ISO from ClinVar PMID:21387114
- Inpp4a (inositol polyphosphate-4-phosphatase, type I): ISO from ClinVar; ISO from CTD PMID:21937992
- B9d1: ISO from ClinVar PMID:17576681
- Tbck: ISO from ClinVar PMID:16199547
- Brf1: ISO from ClinVar PMID:25561519
- Rab5c: ISO from ClinVar PMID:25741868
- Fbxw4: ISO from ClinVar PMID:25741868
- Hace1: ISO from ClinVar PMID:26424145
- Coq4: ISO from ClinVar PMID:25658047
- Ftcd: ISO from ClinVar PMID:25741868
- Dpf2: ISO from ClinVar PMID:25741868
- Itsn1: ISO from ClinVar PMID:19679353
- Mecp2: ISO from ClinVar PMID:10508514; ISO from CTD PMID:19921286
- Phip: ISO from ClinVar PMID:25741868; ISO from CTD PMID:28191889
- Naglu: ISO from ClinVar PMID:10094189; ISO from CTD PMID:21937992
- Slc31a1: ISO from CTD PMID:21937992
- Met: ISO from ClinVar PMID:25741868
- Fgfr3: ISO from ClinVar PMID:10607835
- Kansl2: ISO from ClinVar PMID:25741868
- Ap3b1: ISO from ClinVar PMID:25741868
- Wdr45b: ISO from CTD PMID:21937992
- Atad3a: ISO from ClinVar PMID:25741868
- Zeb2: ISO from ClinVar PMID:15121779
- Kmt5b: ISO from ClinVar PMID:25363768
- Hgsnat: ISO from ClinVar PMID:21910976
- Smarca4: ISO from ClinVar PMID:22426308; ISO from ClinVar PMID:25741868
- Cdh23: ISO from ClinVar PMID:18429043; ISO from ClinVar PMID:25741868
- Plcb1: ISO from ClinVar PMID:25741868
- Pdha1 (pyruvate dehydrogenase E1 alpha 1): ISO from ClinVar PMID:20958858
- Scn3a: ISO from ClinVar PMID:28492532
- Adk: ISO from CTD PMID:21937992; ISO from ClinVar PMID:25741868
- Ppp2r1a: ISO from ClinVar PMID:25741868
- Scaper: ISO from CTD PMID:21937992; ISO from ClinVar PMID:25741868
- Ftsj1: ISO from ClinVar PMID:25741868
- Cul4b: IAGP from MouseDO; ISO from ClinVar PMID:17236139
- Smpd4: ISO from ClinVar PMID:25741868
- Cdk13: ISO from ClinVar PMID:25741868; ISO PMID:29021403; ISO PMID:29222009
- Ash1l: ISO from ClinVar PMID:23033978; ISO from ClinVar PMID:25741868
- Cars1: ISO from ClinVar PMID:25741868
- Rbfox1: ISO from ClinVar PMID:15148587
- Camk2a: ISO from ClinVar PMID:25741868
- Kcnq2: ISO from ClinVar PMID:20437616; ISO from ClinVar PMID:22275249; ISO from ClinVar PMID:25741868
- Gba2: ISO from ClinVar PMID:23332916
- Bbs2: ISO from ClinVar PMID:11285252
- Actg1: ISO from ClinVar PMID:25741868
- Mcc: ISO from CTD PMID:8071957
- Pogz: ISO from ClinVar PMID:25741868
- Btd: ISO from ClinVar PMID:10206677
- Ireb2: ISO from ClinVar PMID:25741868
- Ppp1r10: ISO from ClinVar PMID:25741868
- Mfsd2a: ISO from CTD PMID:26005865
- Depdc5 (DEP domain containing 5): ISO from ClinVar PMID:23542697
- Tlk2: ISO from ClinVar PMID:25741868
- Cnot1: ISO from ClinVar PMID:22367759
- Fry: ISO from CTD PMID:21937992; ISO from ClinVar PMID:21937992
- Raf1 (Raf1 proto-oncogene, serine/threonine kinase): ISO from ClinVar PMID:28492532
- Mast3 (microtubule associated serine/threonine kinase 3): ISO from ClinVar PMID:25741868
- Zfp292: ISO from ClinVar PMID:25741868
- Pnkp: ISO from ClinVar PMID:20118933
- Cep290: ISO from ClinVar PMID:16909394; ISO from ClinVar PMID:17576681
- Ago1: ISO from ClinVar PMID:25356899
- Fra10ac1: ISO from ClinVar PMID:25741868
- Acbd6: ISO from CTD PMID:21937992; ISO from ClinVar PMID:25741868
- Fars2: ISO from ClinVar PMID:25741868
- Ferry3: ISO from ClinVar PMID:25741868
- Kirrel3: ISO from ClinVar PMID:25741868
- Unc80: ISO from ClinVar PMID:26708751
- Nsd2: ISO from ClinVar PMID:25741868
- Jarid2: ISO from ClinVar PMID:25741868
- B4galnt1: ISO from ClinVar PMID:23746551
- Sema6b: ISO from ClinVar PMID:25741868
- Cntnap2: ISO from ClinVar PMID:18179895
- Magel2: ISO from ClinVar PMID:25473036; ISO from ClinVar PMID:25741868
- Cul9: ISO from ClinVar PMID:25741868
- Pex6: ISO from ClinVar PMID:15542397; ISO from CTD PMID:21937992
- Ercc4: ISO from ClinVar PMID:17183314
- Vldlr: ISO from ClinVar PMID:18414213
- Runx1t1: ISO from ClinVar PMID:25741868
- Smc1a: ISO from ClinVar PMID:17273969
- Ralgds: ISO from CTD PMID:21937992
- Mpzl2: ISO from ClinVar PMID:25741868
- G6pdx: ISO from ClinVar PMID:11499668
- Mcph1: ISO from ClinVar PMID:20949544; ISO from ClinVar PMID:25741868
- Nhs: ISO from ClinVar PMID:25741868
- Vdr: ISO from ClinVar PMID:25741868
- Pcgf2: ISO from ClinVar PMID:25533962
- Mks1: ISO from ClinVar PMID:16415886
- Tsen2 (tRNA splicing endonuclease subunit 2): ISO from CTD PMID:18711368
- Zdhhc9: ISO from ClinVar PMID:17436253
- Gsk3b: ISO from ClinVar PMID:25741868
- Phf21a: ISO from ClinVar PMID:25741868
- Myo15a: ISO from ClinVar PMID:17546645
- Zbtb18: ISO from ClinVar PMID:25741868
- Ahcy: ISO from ClinVar PMID:25741868
- Ldlr (low density lipoprotein receptor): ISO from ClinVar PMID:10338098
- Piga: ISO from ClinVar PMID:25741868
- Wwox: ISO from ClinVar PMID:25741868
- Piezo2: ISO from ClinVar PMID:25741868
- Hook1: ISO from ClinVar PMID:25741868
- Atp2b2: ISO from ClinVar PMID:25741868
- Gamt: ISO from ClinVar PMID:15108290; ISO from CTD PMID:15651030
- Jmjd1c: ISO from ClinVar PMID:22495311
- Pura: ISO from ClinVar PMID:24033266; ISO from ClinVar PMID:25439098
- Celsr1 (cadherin, EGF LAG seven-pass G-type receptor 1): ISO from ClinVar PMID:25741868
- Cndp1: ISO from CTD PMID:4673339
- Zfr: ISO from ClinVar PMID:25741868
- Ncapd3: ISO from ClinVar PMID:25741868
- 2700049A03Rik: ISO from ClinVar PMID:20301500; ISO from ClinVar PMID:25741868
- Ddx47: ISO from ClinVar PMID:25741868
- Kcnh1: ISO from ClinVar PMID:25741868
- Lrpprc: ISO from ClinVar PMID:25741868
- Acsl4: ISO from ClinVar PMID:10854107; ISO PMID:11889465

Disease: intellectual disability
A specific developmental disorder that involves significant limitations both in mental functioning and in adaptive behavior such as communicating, taking care of him or herself, and social skills.
Identifier: DOID:1059
Synonyms: idiocy; intellectual deficiency; INTELLECTUAL DEVELOPMENTAL DISORDER; Intellectual Development Disorder; intellectual development disorders; Intellectual Disabilities
Parent terms: is a specific developmental disorder; is a Neurobehavioral Manifestations; is a Neurodevelopmental Disorders
Child terms with annotated genes: muscular dystrophy-dystroglycanopathy type B1 (6); Birk-Barel syndrome (2); AGAT deficiency (1); deafness-dystonia-optic neuronopathy syndrome (2); Kahrizi syndrome (1); temtamy preaxial brachydactyly syndrome (1); syndromic intellectual disability (123); non-syndromic intellectual disability (41); spastic ataxia (58); cerebellar ataxia, impaired intellectual development, and dysequilibrium syndrome (4); nonprogressive cerebellar ataxia with mental retardation (6); Baraitser-Winter syndrome (2); Warburg micro syndrome (4); Van Maldergem syndrome (3); MASA syndrome (3); Simpson-Golabi-Behmel syndrome type 1 (5); Ohdo syndrome (4); autosomal dominant intellectual developmental disorder (166); autosomal recessive intellectual developmental disorder (124); hypoparathyroidism-retardation-dysmorphism syndrome (1); microcephaly with or without chorioretinopathy, lymphedema, or mental retardation (1); chromosome 15q13.3 microdeletion syndrome (3); chromosome 15q24 deletion syndrome (1); chromosome 17q11.2 deletion syndrome (2); SATB2-associated syndrome (2); Feingold syndrome (1); EAST syndrome (1); Mowat-Wilson syndrome (2); Pitt-Hopkins syndrome (4); Ritscher-Schinzel syndrome 2 (2); dicarboxylic aminoaciduria (1); cerebral cavernous malformation 2 (1); cerebral cavernous malformation 3 (1); Brunner syndrome (1); cleft lip-palate-ectodermal dysplasia syndrome (1); developmental and epileptic encephalopathy 9 (2); hypotonia-cystinuria syndrome (4); ZTTK syndrome (1); congenital disorder of deglycosylation 2 (1); CASGID syndrome (1); proximal renal tubular acidosis-ocular anomaly syndrome (1); Seckel syndrome 4 (1); autosomal recessive cutis laxa type III (2); brachycephaly, trichomegaly, and developmental delay (1); Yoon-Bellen neurodevelopmental syndrome (1); Parkinson's disease 25 (1); Schinzel-Giedion syndrome (1); chromosome 16p11.2 deletion syndrome, 593-kb (1); intellectual disability and myopathy syndrome (1); Guillouet-Gordon syndrome (1); autosomal recessive spinocerebellar ataxia 12 (1); multiple congenital anomalies-hypotonia-seizures syndrome 3 (1); Marinesco-Sjogren syndrome (2); mandibulofacial dysostosis, Guion-Almeida type (1); congenital muscular dystrophy with cataracts and intellectual disability (1); megalencephalic leukoencephalopathy with subcortical cysts 2B (1); spondyloepimetaphyseal dysplasia, Genevieve-type (1); Kleefstra syndrome (14); alopecia-mental retardation syndrome (3); mosaic variegated aneuploidy syndrome (7)
